# very-long-chain 3-oxoacyl-CoA reductase activity

Organism: Saccharomyces cerevisiae S288C
Source: Gene Ontology annotations
Aspect: molecular function
Evidence codes: EXP inferred from experiment; IEA electronic annotation

Catalysis of the reaction: a very-long-chain (3R)-3-hydroxyacyl-CoA + NADP+ = a very-long-chain 3-oxoacyl-CoA + H+ + NADPH. This reaction is the second (reduction) step of the four-step fatty acid elongation cycle in the endoplasmic reticulum that extends fatty acids of C-16 or longer with an additional 2-C unit.

Genes annotated directly (1):
- IFA38 (ketoreductase): enables, EXP PMID:12087109; IEA

Identifier: GO:0141040
Parent terms: is a oxidoreductase activity, acting on the CH-OH group of donors, NAD or NADP as acceptor
